Curated Gene Ontology annotations of one organism
Evidence codes: IDA direct assay

2',3'-cyclic GMP-AMP synthase activity (molecular function, GO:0061501)
- cGLR (Cyclic GMP-AMP synthase-like receptor): enables, IDA PMID:37379839

double-stranded DNA binding (molecular function, GO:0003690)
- cGLR: enables, IDA PMID:37379839

Organism: Microplitis demolitor
